# positive regulation of chromosome separation

Organism: Gallus gallus
Source: Gene Ontology annotations
Aspect: biological process
Evidence codes: IEA electronic annotation

Any process that activates or increases the frequency, rate or extent of chromosome separation.

Genes annotated directly: involved in, IEA (5):
NCAPG NCAPG2 NUMA1 PLSCR1 SMC4

Further genes annotated to more specific terms (11):
- MAD2L1BP (MAD2L1 binding protein)
- CDC16 (cell division cycle 16)
- MAPK15 (mitogen-activated protein kinase 15)
- ANAPC7 (anaphase promoting complex subunit 7)
- CUL3 (cullin 3)
- PLK1 (polo like kinase 1)
- NSMCE2 (NSE2/MMS21 homolog, SMC5-SMC6 complex SUMO ligase)
- SKA3 (spindle and kinetochore associated complex subunit 3)
- RB1 (RB transcriptional corepressor 1)
- ANAPC5 (anaphase promoting complex subunit 5)
- CDC23 (cell division cycle 23)

Identifier: GO:1905820
Synonyms: up regulation of chromosome separation; up-regulation of chromosome separation; upregulation of chromosome separation
Parent terms: is a positive regulation of cell cycle process; is a regulation of chromosome separation
Regulates: positively regulates chromosome separation
Child terms with annotated genes: positive regulation of mitotic sister chromatid separation (10); positive regulation of meiotic chromosome separation (1)
